Organism: Rattus norvegicus
Source: miEAA, miRWalk GO mature

microRNAs (1):
- rno-miR-290

microRNA set: GO0031115 negative regulation of microtubule polymerization
